Transcription factor: SS18 (SS18 subunit of BAF chromatin remodeling complex) (part 4 of 4)
Species: Homo sapiens
Database: TFLink, small- and large-scale evidence

Targets, continued:
SKIDA1, SKIL, SKOR1, SKP1, SKP2, SLA, SLAIN2, SLAMF1, SLAMF9, SLC10A3, SLC10A6, SLC10A7, SLC11A1, SLC11A2, SLC12A1, SLC12A2, SLC12A4, SLC12A5, SLC12A6, SLC12A7, SLC12A8, SLC12A9, SLC13A4, SLC14A1, SLC14A2,
SLC15A3, SLC15A4, SLC16A1, SLC16A10, SLC16A11, SLC16A14, SLC16A2, SLC16A3, SLC16A4, SLC16A5, SLC16A6, SLC16A9, SLC17A5, SLC17A7, SLC17A8, SLC18A1, SLC18A3, SLC18B1, SLC19A1, SLC19A2, SLC19A3, SLC1A1, SLC1A2, SLC1A3, SLC1A4,
SLC1A5, SLC1A7, SLC20A1, SLC20A2, SLC22A15, SLC22A17, SLC22A2, SLC22A23, SLC22A31, SLC22A4, SLC22A5, SLC22A7, SLC23A1, SLC24A1, SLC24A3, SLC24A4, SLC24A5, SLC25A1, SLC25A10, SLC25A12, SLC25A13, SLC25A14, SLC25A15, SLC25A16, SLC25A18,
SLC25A19, SLC25A20, SLC25A21, SLC25A22, SLC25A23, SLC25A24, SLC25A25, SLC25A26, SLC25A27, SLC25A28, SLC25A29, SLC25A3, SLC25A32, SLC25A33, SLC25A35, SLC25A36, SLC25A37, SLC25A39, SLC25A4, SLC25A40, SLC25A42, SLC25A43, SLC25A45, SLC25A46, SLC25A48,
SLC25A5, SLC25A51, SLC25A53, SLC25A6, SLC26A11, SLC26A4, SLC26A6, SLC27A1, SLC27A2, SLC27A3, SLC27A4, SLC27A5, SLC28A2, SLC29A1, SLC29A2, SLC29A3, SLC2A1, SLC2A10, SLC2A11, SLC2A12, SLC2A13, SLC2A14, SLC2A3, SLC2A4, SLC2A4RG,
SLC2A6, SLC2A8, SLC2A9, SLC30A1, SLC30A2, SLC30A4, SLC30A5, SLC30A6, SLC30A7, SLC30A9, SLC31A2, SLC33A1, SLC33A2, SLC34A1, SLC35A1, SLC35A2, SLC35A3, SLC35A4, SLC35A5, SLC35B1, SLC35B2, SLC35B4, SLC35C1, SLC35D1, SLC35D2,
SLC35D3, SLC35D4, SLC35E2A, SLC35E2B, SLC35E3, SLC35E4, SLC35F2, SLC35F3, SLC35F5, SLC35F6, SLC35G1, SLC35G2, SLC35H1, SLC36A1, SLC36A4, SLC37A1, SLC37A2, SLC37A3, SLC38A1, SLC38A10, SLC38A11, SLC38A12, SLC38A2, SLC38A3, SLC38A6,
SLC38A9, SLC39A1, SLC39A10, SLC39A11, SLC39A13, SLC39A14, SLC39A3, SLC39A4, SLC39A6, SLC39A7, SLC39A8, SLC39A9, SLC3A1, SLC3A2, SLC41A2, SLC41A3, SLC43A1, SLC43A2, SLC43A3, SLC44A1, SLC44A2, SLC44A3, SLC45A1, SLC45A2, SLC45A4,
SLC46A1, SLC46A2, SLC46A3, SLC47A1, SLC47A2, SLC48A1, SLC49A3, SLC49A4, SLC4A11, SLC4A1AP, SLC4A2, SLC4A3, SLC4A4, SLC4A5, SLC4A7, SLC4A8, SLC4A9, SLC50A1, SLC51B, SLC52A2, SLC52A3, SLC5A1, SLC5A10, SLC5A2, SLC5A3,
SLC5A6, SLC60A1, SLC60A2, SLC61A1, SLC66A1, SLC66A2, SLC66A3, SLC67A1, SLC68A1, SLC6A11, SLC6A12, SLC6A13, SLC6A17, SLC6A2, SLC6A6, SLC6A8, SLC71A1, SLC71A2, SLC71A3P, SLC75A1, SLC7A11, SLC7A2, SLC7A4, SLC7A5, SLC7A6,
SLC7A7, SLC7A8, SLC8A1, SLC8A2, SLC8A3, SLC8B1, SLC9A1, SLC9A5, SLC9A6, SLC9A7, SLC9A8, SLC9B1, SLC9B2, SLC9D1, SLCO2A1, SLCO2B1, SLCO3A1, SLCO4A1, SLCO4C1, SLCO5A1, SLF1, SLF2, SLFN11, SLFN12, SLFN12L,
SLFN5, SLFNL1, SLIRP, SLIT2, SLIT3, SLK, SLMAP, SLPI, SLTM, SLU7, SLX4IP, SLX9, SMAD1, SMAD2, SMAD3, SMAD4, SMAD5, SMAD6, SMAD7, SMAD9, SMAGP, SMAP1, SMAP2, SMARCA1, SMARCA2,
SMARCA4, SMARCAD1, SMARCAL1, SMARCB1, SMARCC1, SMARCC2, SMARCD1, SMARCD2, SMARCD3, SMARCE1, SMC1A, SMC1B, SMC3, SMC4, SMC5, SMC6, SMCHD1, SMCO2, SMCO4, SMCR8, SMDT1, SMG1, SMG5, SMG6, SMG7,
SMG8, SMG9, SMIM1, SMIM10L1, SMIM12, SMIM13, SMIM14, SMIM15, SMIM19, SMIM20, SMIM26, SMIM29, SMIM30, SMIM35, SMIM36, SMIM5, SMIM7, SMIM8, SMKR1, SMNDC1, SMO, SMOX, SMPD1, SMPD3, SMPD4,
SMPDL3B, SMS, SMTN, SMTNL2, SMUG1, SMURF1, SMURF2, SMYD2, SMYD3, SMYD4, SMYD5, SNAI1, SNAI2, SNAI3, SNAP23, SNAP25, SNAP29, SNAP47, SNAP91, SNAPC2, SNAPC3, SNAPC4, SNAPC5, SNAPIN, SNCA,
SNCAIP, SNCB, SNCG, SND1, SNF8, SNIP1, SNN, SNORC, SNPH, SNRK, SNRNP200, SNRNP25, SNRNP27, SNRNP35, SNRNP40, SNRNP48, SNRNP70, SNRPA, SNRPA1, SNRPB, SNRPB2, SNRPC, SNRPD1, SNRPD2, SNRPD3,
SNRPE, SNRPF, SNRPG, SNRPN, SNTB1, SNTB2, SNU13, SNUPN, SNURF, SNX1, SNX10, SNX12, SNX13, SNX14, SNX15, SNX16, SNX17, SNX18, SNX19, SNX21, SNX22, SNX24, SNX25, SNX27, SNX29,
SNX3, SNX30, SNX33, SNX4, SNX5, SNX6, SNX7, SNX8, SNX9, SOAT1, SOBP, SOCS1, SOCS2, SOCS3, SOCS4, SOCS5, SOCS6, SOCS7, SOD1, SOD2, SOD3, SOHLH2, SON, SORBS1, SORBS2,
SORBS3, SORCS2, SORCS3, SORD, SORL1, SORT1, SOS1, SOS2, SOWAHA, SOWAHC, SOX1, SOX11, SOX12, SOX15, SOX17, SOX18, SOX2, SOX3, SOX30, SOX5, SOX6, SOX7, SOX8, SOX9, SP1,
SP100, SP110, SP140L, SP2, SP3, SP4, SP5, SP7, SP8, SP9, SPA17, SPAAR, SPACA5, SPACA6, SPACA9, SPAG1, SPAG16, SPAG4, SPAG5, SPAG7, SPAG8, SPAG9, SPARC, SPARCL1, SPART,
SPAST, SPATA1, SPATA13, SPATA17, SPATA2, SPATA20, SPATA24, SPATA2L, SPATA31G1, SPATA33, SPATA4, SPATA6, SPATA7, SPATC1L, SPATS2, SPATS2L, SPC24, SPC25, SPCS2, SPDL1, SPDYA, SPECC1, SPECC1L, SPEF1, SPEF2,
SPEG, SPEN, SPESP1, SPG11, SPG21, SPG7, SPHK1, SPHK2, SPIB, SPICE1, SPIDR, SPIN1, SPIN2B, SPIN3, SPIN4, SPINDOC, SPINK13, SPINK2, SPINK4, SPINK5, SPINT2, SPIRE1, SPIRE2, SPMIP4, SPMIP6,
SPNS1, SPNS2, SPNS3, SPO11, SPOCD1, SPOCK1, SPOCK2, SPON2, SPOP, SPOPL, SPOUT1, SPP1, SPPL2A, SPPL2B, SPPL3, SPR, SPRED1, SPRED2, SPRED3, SPRING, SPRTN, SPRY1, SPRY2, SPRY4, SPRYD3,
SPRYD4, SPRYD7, SPSB1, SPSB2, SPSB3, SPSB4, SPTAN1, SPTB, SPTBN1, SPTBN4, SPTBN5, SPTLC1, SPTLC3, SPTY2D1, SPX, SPZ1, SQLE, SQOR, SQSTM1, SRA1, SRBD1, SRC, SRCAP, SRCIN1, SRD5A1,
SRD5A3, SREBF1, SREBF2, SREK1, SREK1IP1, SRF, SRFBP1, SRGAP1, SRGAP2, SRGAP2B, SRGAP3, SRI, SRM, SRMS, SRP14, SRP19, SRP54, SRP68, SRP72, SRP9, SRPK1, SRPK2, SRPK3, SRPRA, SRPRB,
SRPX, SRPX2, SRRD, SRRM1, SRRM2, SRRM3, SRRM5, SRRT, SRSF1, SRSF10, SRSF11, SRSF2, SRSF3, SRSF4, SRSF5, SRSF7, SRSF8, SRSF9, SRXN1, SS18, SS18L1, SS18L2, SSB, SSBP1, SSBP2,
SSBP3, SSBP4, SSC4D, SSC5D, SSH1, SSH2, SSH3, SSMEM1, SSNA1, SSPN, SSPOP, SSR1, SSR2, SSR3, SSRP1, SSTR2, SSTR5, SSX2IP, SSX5, ST13, ST20, ST3GAL1, ST3GAL2, ST3GAL3, ST3GAL4,
ST3GAL5, ST6GAL1, ST6GALNAC2, ST6GALNAC3, ST6GALNAC4, ST6GALNAC6, ST7, ST7L, ST8SIA1, ST8SIA2, ST8SIA5, ST8SIA6, STAB1, STAC2, STAG1, STAG2, STAG3, STAM2, STAMBP, STAP2, STARD10, STARD13, STARD3, STARD3NL, STARD4,
STARD5, STARD7, STARD9, STAT1, STAT2, STAT3, STAT4, STAT5B, STAT6, STAU1, STAU2, STC2, STEAP1, STEAP1B, STEAP2, STEAP3, STEEP1, STIL, STIM1, STIM2, STIMATE, STIMATE-MUSTN1, STING1, STIP1, STK10,
STK11, STK11IP, STK16, STK17A, STK17B, STK24, STK25, STK3, STK32B, STK32C, STK33, STK35, STK36, STK38, STK38L, STK4, STK40, STKLD1, STMN1, STMN3, STMND1, STMP1, STN1, STOM, STOML1,
STOML2, STON1, STON2, STOX1, STPG1, STRA6, STRADA, STRADB, STRBP, STRC, STRIP1, STRN, STRN3, STRN4, STT3A, STT3B, STUB1, STUM, STX10, STX12, STX16, STX16-NPEPL1, STX17, STX18, STX1A,
STX1B, STX3, STX4, STX5, STX6, STX7, STX8, STXBP1, STXBP2, STXBP3, STXBP5, STXBP5L, STXBP6, STYK1, STYXL1, SUB1, SUCLA2, SUCLG1, SUCLG2, SUCO, SUDS3, SUFU, SUGCT, SUGP1, SUGP2,
SUGT1, SULF1, SULF2, SULT1A1, SULT1B1, SULT1C2, SULT1C4, SULT1E1, SULT2B1, SULT4A1, SULT6B1, SUMF1, SUMF2, SUMO2, SUMO3, SUN1, SUN2, SUN3, SUPT20H, SUPT3H, SUPT4H1, SUPT5H, SUPT7L, SUPV3L1, SURF1,
SURF2, SURF4, SUSD1, SUSD2, SUSD3, SUSD4, SUSD5, SUSD6, SUV39H1, SUZ12, SV2B, SV2C, SVBP, SVEP1, SVIL, SVIP, SVOP, SWAP70, SWI5, SWSAP1, SWT1, SYAP1, SYBU, SYCE1, SYCE2,
SYCE3, SYCP2, SYCP2L, SYDE1, SYDE2, SYF2, SYMPK, SYN1, SYN2, SYN3, SYNC, SYNCRIP, SYNDIG1, SYNDIG1L, SYNE1, SYNE2, SYNE3, SYNE4, SYNGAP1, SYNGR1, SYNGR2, SYNGR3, SYNGR4, SYNJ1, SYNJ2,
SYNJ2BP, SYNJ2BP-COX16, SYNM, SYNPO, SYNPO2, SYNRG, SYP, SYPL2, SYS1, SYS1-DBNDD2, SYT1, SYT11, SYT12, SYT14, SYT17, SYT3, SYT5, SYT6, SYT7, SYT8, SYT9, SYTL1, SYTL2, SYTL3, SYVN1,
SZRD1, SZT2, TAB1, TAB2, TAB3, TACC1, TACC2, TACC3, TACO1, TACR1, TACR3, TADA1, TADA2B, TADA3, TAF1, TAF10, TAF11, TAF12, TAF13, TAF15, TAF1A, TAF1B, TAF1C, TAF1D, TAF2,
TAF3, TAF4, TAF4B, TAF5, TAF5L, TAF6, TAF6L, TAF8, TAF9, TAF9B, TAFA2, TAFA5, TAFAZZIN, TAGLN, TAGLN2, TALDO1, TAMALIN, TAMM41, TANC1, TANC2, TANGO2, TANGO6, TANK, TAOK1, TAOK3,
TAP1, TAP2, TAPBP, TAPT1, TARBP1, TARBP2, TARS1, TARS2, TARS3, TAS1R1, TAS2R1, TASOR, TASOR2, TASP1, TAT, TATDN1, TATDN2, TATDN3, TAX1BP1, TAX1BP3, TBC1D1, TBC1D10A, TBC1D10B, TBC1D12, TBC1D13,
TBC1D14, TBC1D15, TBC1D16, TBC1D17, TBC1D19, TBC1D22A, TBC1D22B, TBC1D23, TBC1D24, TBC1D25, TBC1D28, TBC1D2B, TBC1D32, TBC1D4, TBC1D5, TBC1D7, TBC1D8, TBC1D9, TBC1D9B, TBCA, TBCC, TBCCD1, TBCD, TBCE, TBCEL,
TBCK, TBK1, TBKBP1, TBL1X, TBL1XR1, TBL2, TBL3, TBP, TBPL1, TBR1, TBX1, TBX10, TBX15, TBX18, TBX2, TBX20, TBX21, TBX3, TBX5, TBX6, TBXAS1, TBXT, TC2N, TCAF1, TCAF2C,
TCAIM, TCAP, TCEA1, TCEA2, TCEA3, TCEAL3, TCEANC, TCEANC2, TCERG1, TCERG1L, TCF12, TCF20, TCF21, TCF25, TCF3, TCF4, TCF7, TCF7L1, TCF7L2, TCFL5, TCHP, TCIM, TCIRG1, TCOF1, TCP1,
TCP11, TCP11L1, TCP11L2, TCTA, TCTN1, TCTN2, TCTN3, TDG, TDH, TDO2, TDP1, TDP2, TDRD3, TDRD7, TDRKH, TDRP, TEAD1, TEAD2, TEAD3, TEAD4, TEC, TECPR1, TECPR2, TEDC1, TEDC2,
TEF, TEFM, TEK, TEKT2, TEKT4, TENM2, TENM3, TENM4, TENT2, TENT4A, TENT4B, TENT5A, TEP1, TEPSIN, TERF1, TERF2, TERF2IP, TERT, TES, TESMIN, TET1, TET2, TET3, TEX10, TEX12,
TEX14, TEX2, TEX22, TEX261, TEX264, TEX30, TEX38, TEX53, TEX9, TFAM, TFAP2A, TFAP2C, TFAP4, TFB1M, TFB2M, TFCP2, TFCP2L1, TFDP1, TFDP2, TFE3, TFEB, TFF1, TFF3, TFG, TFIP11,
TFPI, TFPI2, TFPT, TFR2, TFRC, TG, TGDS, TGFA, TGFB1, TGFB1I1, TGFB2, TGFB3, TGFBI, TGFBR1, TGFBR2, TGFBR3, TGFBR3L, TGFBRAP1, TGIF1, TGIF2, TGIF2-RAB5IF, TGM2, TGM5, TGOLN2, TGS1,
THADA, THAP1, THAP10, THAP11, THAP12, THAP3, THAP4, THAP6, THAP7, THAP8, THBD, THBS1, THBS3, THBS4, THEM4, THEM6, THG1L, THNSL1, THNSL2, THOC1, THOC2, THOC3, THOC5, THOC6, THOC7,
THOP1, THPO, THRA, THRAP3, THRB, THRSP, THSD1, THSD4, THSD7A, THSD7B, THTPA, THUMPD1, THUMPD2, THUMPD3, THY1, THYN1, TIA1, TIAL1, TIAM1, TIAM2, TICAM1, TICAM2, TIE1, TIFA, TIGAR,
TIGD1, TIGD2, TIGD3, TIGD4, TIGD5, TIGD6, TIGD7, TIMCC, TIMELESS, TIMM10, TIMM13, TIMM17A, TIMM21, TIMM22, TIMM23, TIMM23B, TIMM29, TIMM44, TIMM50, TIMM8A, TIMM8B, TIMM9, TIMMDC1, TIMP1, TIMP2,
TIMP3, TINAGL1, TINCR, TIPARP, TIPE1, TIPE2, TIPE3, TIPIN, TIPRL, TIRAP, TJAP1, TJP1, TJP2, TJP3, TK1, TK2, TKFC, TKT, TLCD1, TLCD2, TLCD3A, TLCD3B, TLCD4, TLCD4-RWDD3, TLCD5,
TLDC2, TLE1, TLE2, TLE3, TLE4, TLE5, TLE6, TLK1, TLK2, TLL1, TLL2, TLN1, TLN2, TLNRD1, TLR1, TLR4, TLR5, TLR6, TLX3, TM2D1, TM2D2, TM2D3, TM4SF1, TM4SF18, TM4SF19,
TM4SF4, TM6SF1, TM6SF2, TM7SF2, TM7SF3, TM9SF1, TM9SF2, TM9SF3, TM9SF4, TMA16, TMA7, TMBIM1, TMBIM4, TMBIM6, TMC1, TMC4, TMC6, TMC7, TMC8, TMCC1, TMCC2, TMCC3, TMCO1, TMCO2, TMCO4,
TMCO5A, TMED1, TMED2, TMED7, TMED9, TMEFF1, TMEM100, TMEM101, TMEM105, TMEM106B, TMEM106C, TMEM107, TMEM108, TMEM109, TMEM114, TMEM115, TMEM116, TMEM117, TMEM120A, TMEM120B, TMEM121, TMEM121B, TMEM123, TMEM126A, TMEM127,
TMEM128, TMEM129, TMEM130, TMEM131, TMEM131L, TMEM132A, TMEM132B, TMEM132E, TMEM134, TMEM135, TMEM138, TMEM139, TMEM140, TMEM141, TMEM143, TMEM144, TMEM145, TMEM147, TMEM14A, TMEM14B, TMEM14C, TMEM150A, TMEM150C, TMEM151A, TMEM154,
TMEM156, TMEM158, TMEM160, TMEM161B, TMEM164, TMEM165, TMEM167A, TMEM167B, TMEM168, TMEM169, TMEM170A, TMEM170B, TMEM171, TMEM174, TMEM175, TMEM177, TMEM178A, TMEM178B, TMEM179, TMEM179B, TMEM18, TMEM181, TMEM183A, TMEM184A, TMEM184B,
TMEM185B, TMEM186, TMEM187, TMEM192, TMEM198, TMEM200A, TMEM200B, TMEM201, TMEM203, TMEM205, TMEM208, TMEM209, TMEM210, TMEM216, TMEM217, TMEM219, TMEM220, TMEM221, TMEM222, TMEM223, TMEM229A, TMEM229B, TMEM230, TMEM231, TMEM232,
TMEM233, TMEM237, TMEM238, TMEM240, TMEM242, TMEM243, TMEM244, TMEM245, TMEM248, TMEM250, TMEM253, TMEM254, TMEM255B, TMEM256, TMEM256-PLSCR3, TMEM259, TMEM26, TMEM260, TMEM263, TMEM266, TMEM267, TMEM268, TMEM271, TMEM273, TMEM33,
TMEM35B, TMEM37, TMEM38A, TMEM39A, TMEM39B, TMEM41A, TMEM41B, TMEM42, TMEM44, TMEM45A, TMEM47, TMEM50A, TMEM50B, TMEM51, TMEM52, TMEM52B, TMEM54, TMEM59, TMEM59L, TMEM62, TMEM63A, TMEM64, TMEM65, TMEM67, TMEM68,
TMEM69, TMEM70, TMEM71, TMEM74, TMEM74B, TMEM79, TMEM82, TMEM86A, TMEM87A, TMEM87B, TMEM8B, TMEM9, TMEM91, TMEM94, TMEM97, TMEM98, TMEM9B, TMF1, TMIGD3, TMLHE, TMOD1, TMOD3, TMPO, TMPPE, TMPRSS3,
TMPRSS4, TMSB10, TMSB15A, TMSB15B, TMSB4X, TMT1B, TMTC1, TMTC2, TMTC3, TMTC4, TMX1, TMX3, TMX4, TNC, TNFAIP1, TNFAIP2, TNFAIP3, TNFAIP6, TNFRSF10A, TNFRSF10B, TNFRSF10C, TNFRSF10D, TNFRSF11A, TNFRSF11B, TNFRSF12A,
TNFRSF14, TNFRSF18, TNFRSF19, TNFRSF1A, TNFRSF21, TNFRSF8, TNFRSF9, TNFSF13, TNFSF13B, TNFSF15, TNFSF4, TNFSF9, TNIK, TNIP1, TNIP2, TNIP3, TNK1, TNK2, TNKS, TNKS2, TNNC2, TNNI2, TNNI3K, TNNT1, TNNT2,
TNNT3, TNP1, TNPO1, TNPO2, TNPO3, TNRC18, TNRC6A, TNRC6B, TNRC6C, TNS1, TNS2, TNS3, TNS4, TNXB, TOB1, TOB2, TOE1, TOGARAM1, TOGARAM2, TOLLIP, TOM1, TOM1L2, TOMM20, TOMM20L, TOMM22,
TOMM5, TOMM6, TOMM7, TOMM70, TONSL, TOP1, TOP1MT, TOP2A, TOP2B, TOP3A, TOP3B, TOP6BL, TOPBP1, TOPORS, TOR1A, TOR1AIP1, TOR1AIP2, TOR1B, TOR2A, TOR3A, TOR4A, TOX, TOX2, TOX3, TOX4,
TP53, TP53BP1, TP53BP2, TP53I11, TP53I13, TP53I3, TP53INP1, TP53INP2, TP53TG5, TP73, TPBG, TPBGL, TPCN1, TPCN2, TPD52, TPD52L1, TPD52L2, TPGS1, TPGS2, TPH2, TPI1, TPK1, TPM1, TPM2, TPM3,
TPM4, TPP1, TPP2, TPPP, TPPP3, TPR, TPRA1, TPRG1, TPRG1L, TPRKB, TPRN, TPSG1, TPST1, TPST2, TPT1, TPX2, TRA2A, TRA2B, TRABD, TRABD2A, TRABD2B, TRAC, TRADD, TRAF1, TRAF2,
TRAF3, TRAF3IP2, TRAF4, TRAF5, TRAF6, TRAF7, TRAFD1, TRAIP, TRAJ10, TRAJ18, TRAJ19, TRAJ21, TRAJ23, TRAJ24, TRAJ25, TRAJ26, TRAJ27, TRAJ29, TRAJ30, TRAJ31, TRAJ35, TRAJ41, TRAJ42, TRAJ43, TRAJ44,
TRAJ45, TRAJ46, TRAJ48, TRAJ49, TRAJ50, TRAJ52, TRAJ53, TRAJ54, TRAJ56, TRAJ57, TRAJ59, TRAJ61, TRAJ7, TRAK1, TRAK2, TRAM1, TRAM1L1, TRAM2, TRANK1, TRAP1, TRAPPC1, TRAPPC10, TRAPPC11, TRAPPC12, TRAPPC13,
TRAPPC14, TRAPPC2, TRAPPC2B, TRAPPC2L, TRAPPC3, TRAPPC4, TRAPPC5, TRAPPC6A, TRAPPC6B, TRAPPC8, TRAPPC9, TRAV12-2, TRAV13-1, TRAV13-2, TRAV17, TRAV26-1, TRAV29DV5, TRAV30, TRAV36DV7, TRAV38-1, TRAV39, TRAV40, TRAV41, TRAV5, TRAV8-2,
TRAV8-3, TRAV8-6, TRBV12-3, TRBV12-4, TRBV13, TRBV20-1, TRBV30, TRDC, TRDMT1, TRDV3, TREM1, TREML4, TRERF1, TREX1, TREX2, TRGV1, TRGV9, TRIAP1, TRIB1, TRIB2, TRIB3, TRIL, TRIM11, TRIM13, TRIM14,
TRIM15, TRIM16, TRIM16L, TRIM2, TRIM23, TRIM24, TRIM25, TRIM26, TRIM27, TRIM28, TRIM29, TRIM3, TRIM31, TRIM32, TRIM33, TRIM34, TRIM35, TRIM36, TRIM39, TRIM4, TRIM41, TRIM44, TRIM46, TRIM47, TRIM5,
TRIM52, TRIM54, TRIM55, TRIM56, TRIM58, TRIM6, TRIM6-TRIM34, TRIM62, TRIM63, TRIM65, TRIM66, TRIM67, TRIM68, TRIM69, TRIM7, TRIM71, TRIM8, TRIM9, TRIML2, TRIO, TRIOBP, TRIP10, TRIP11, TRIP12, TRIP13,
TRIP4, TRIP6, TRIQK, TRIR, TRMT1, TRMT10A, TRMT10B, TRMT10C, TRMT112, TRMT13, TRMT1L, TRMT2A, TRMT44, TRMT5, TRMT6, TRMT61A, TRMT61B, TRMT9B, TRMU, TRNAU1AP, TRNP1, TRNT1, TROAP, TRPC1, TRPC4,
TRPC4AP, TRPC6, TRPM1, TRPM3, TRPM4, TRPM6, TRPM7, TRPM8, TRPS1, TRPT1, TRPV2, TRPV3, TRUB1, TRUB2, TSC1, TSC2, TSC22D1, TSC22D2, TSC22D3, TSC22D4, TSEN15, TSEN2, TSEN34, TSEN54, TSFM,
TSG101, TSGA10, TSHR, TSHZ1, TSHZ2, TSHZ3, TSKU, TSLIG1, TSLIG2, TSLIG3A, TSLIG3B, TSLIG3C, TSLP, TSN, TSNARE1, TSNAX, TSNAX-DISC1, TSNAXIP1, TSPAN1, TSPAN10, TSPAN11, TSPAN12, TSPAN13, TSPAN14, TSPAN17,
TSPAN18, TSPAN19, TSPAN3, TSPAN31, TSPAN32, TSPAN33, TSPAN4, TSPAN5, TSPAN6, TSPAN9, TSPEAR, TSPO, TSPYL2, TSR1, TSR2, TSR3, TSSC4, TSSK3, TSSK6, TST, TSTD2, TSTD3P, TTBK2, TTC1, TTC13,
TTC14, TTC17, TTC19, TTC21A, TTC21B, TTC23, TTC23L, TTC24, TTC27, TTC28, TTC3, TTC31, TTC32, TTC33, TTC34, TTC38, TTC39A, TTC39C, TTC4, TTC5, TTC6, TTC7A, TTC7B, TTC8, TTC9,
TTC9B, TTC9C, TTF1, TTF2, TTI1, TTI2, TTL, TTLL1, TTLL10, TTLL11, TTLL12, TTLL13, TTLL3, TTLL4, TTLL6, TTLL7, TTLL9, TTPAL, TTYH1, TTYH2, TTYH3, TUB, TUBA1A, TUBA1B, TUBA1C,
TUBA4A, TUBA4B, TUBA8, TUBB, TUBB2A, TUBB2B, TUBB3, TUBB4A, TUBB4B, TUBB6, TUBB8, TUBD1, TUBE1, TUBG1, TUBG2, TUBGCP2, TUBGCP3, TUBGCP4, TUBGCP5, TUBGCP6, TUFM, TUFT1, TULP3, TULP4, TUNAR,
TUSC2, TUSC3, TUT1, TUT4, TUT7, TVP23B, TVP23C, TWF1, TWF2, TWIST1, TWIST2, TWNK, TWSG1, TXK, TXLNA, TXLNB, TXLNG, TXN, TXN2, TXNDC11, TXNDC12, TXNDC15, TXNDC16, TXNDC17, TXNDC2,
TXNDC5, TXNDC8, TXNDC9, TXNIP, TXNL1, TXNL4A, TXNL4B, TXNRD1, TXNRD2, TXNRD3, TYK2, TYMP, TYMS, TYRO3, TYRP1, TYSND1, TYW1, TYW1B, TYW2, TYW3, TYW5, TZMP1, U2AF1L4, U2AF2, U2SURP,
UACA, UAP1, UAP1L1, UBA1, UBA2, UBA3, UBA5, UBA52, UBA6, UBA7, UBAC1, UBAC2, UBALD1, UBALD2, UBAP1, UBAP2, UBAP2L, UBASH3B, UBB, UBC, UBE2A, UBE2B, UBE2C, UBE2D1, UBE2D2,
UBE2D3, UBE2D4, UBE2E1, UBE2E2, UBE2E3, UBE2F, UBE2F-SCLY, UBE2G1, UBE2H, UBE2I, UBE2J1, UBE2J2, UBE2K, UBE2L3, UBE2L5, UBE2L6, UBE2M, UBE2N, UBE2O, UBE2Q1, UBE2Q2, UBE2R2, UBE2S, UBE2T, UBE2V1,
UBE2V2, UBE2W, UBE2Z, UBE3A, UBE3B, UBE3C, UBE3D, UBE4A, UBE4B, UBFD1, UBIAD1, UBL3, UBL4A, UBL5, UBL7, UBN1, UBOX5, UBP1, UBQLN1, UBQLN2, UBQLN4, UBR1, UBR2, UBR3, UBR4,
UBR5, UBR7, UBTF, UBXN1, UBXN11, UBXN2A, UBXN2B, UBXN4, UBXN6, UCHL1, UCHL3, UCHL5, UCK1, UCK2, UCKL1, UCN, UCN2, UCP2, UEVLD, UFC1, UFD1, UFL1, UFSP1, UGCG, UGDH,
UGGT1, UGP2, UGT2A3, UGT2B7, UHMK1, UHRF1, UHRF2, UIMC1, ULBP1, ULBP2, ULBP3, ULK1, ULK2, ULK3, ULK4, UMAD1, UMPS, UNC119, UNC119B, UNC13A, UNC13B, UNC13D, UNC45A, UNC50, UNC5A,
UNC5B, UNC5C, UNC79, UNC80, UNC93B1, UNCX, UNG, UNK, UNKL, UPF1, UPF2, UPF3A, UPK3B, UPK3BL1, UPP1, UPP2, UPRT, UQCC1, UQCC2, UQCC3, UQCC4, UQCC5, UQCC6, UQCR10, UQCR11,
UQCRB, UQCRC1, UQCRC2, UQCRH, UQCRHL, URB1, URB2, URGCP, URGCP-MRPS24, URI1, URM1, UROD, USE1, USF2, USH1G, USHBP1, USO1, USP10, USP11, USP12, USP13, USP14, USP15, USP16, USP19,
USP2, USP20, USP21, USP22, USP24, USP25, USP27X, USP28, USP3, USP30, USP31, USP32, USP33, USP34, USP35, USP36, USP37, USP38, USP39, USP4, USP40, USP42, USP43, USP44, USP45,
USP46, USP47, USP49, USP51, USP53, USP54, USP7, USP8, USP9X, USPL1, UST, UTP11, UTP14A, UTP15, UTP18, UTP20, UTP23, UTP25, UTP3, UTP4, UTP6, UTRN, UTS2B, UVRAG, UVSSA,
UXS1, UXT, VAC14, VAMP1, VAMP2, VAMP3, VAMP4, VAMP5, VAMP7, VAMP8, VANGL1, VANGL2, VAPA, VAPB, VARS1, VARS2, VASH1, VASH2, VASN, VASP, VAT1, VAT1L, VAV2, VAV3, VAX2,
VCAM1, VCAN, VCF2, VCL, VCP, VCPKMT, VDAC1, VDAC2, VDR, VEGFA, VEGFB, VEGFC, VEGFD, VENTX, VEPH1, VEZF1, VEZT, VGF, VGLL2, VGLL4, VHL, VIL1, VILL, VIM, VIPAS39,
VIRMA, VIT, VKORC1, VKORC1L1, VLDLR, VMA12, VMA21, VMA22, VMAC, VMP1, VNN3P, VOPP1, VPREB3, VPS11, VPS13A, VPS13B, VPS13C, VPS13D, VPS16, VPS18, VPS25, VPS26A, VPS26B, VPS26C, VPS28,
VPS29, VPS33A, VPS33B, VPS35, VPS35L, VPS36, VPS37A, VPS37B, VPS37C, VPS37D, VPS39, VPS41, VPS45, VPS4A, VPS4B, VPS50, VPS51, VPS52, VPS53, VPS54, VPS72, VPS8, VPS9D1, VRK1, VRK2,
VRK3, VRTN, VSIG1, VSIG10, VSIG10L, VSIG8, VSIR, VSNL1, VSTM2A, VSTM2B, VSTM2L, VSTM4, VTA1, VTI1A, VTI1B, VTN, VWA1, VWA3B, VWA5A, VWA5B1, VWA5B2, VWA7, VWA8, VWC2L, VWCE,
VXN, WAC, WAPL, WARS1, WASF1, WASF2, WASF3, WASHC2A, WASHC2C, WASHC3, WASHC4, WASHC5, WASL, WBP1, WBP1L, WBP2, WBP4, WDCP, WDFY1, WDFY2, WDFY3, WDFY4, WDHD1, WDPCP, WDR1,
WDR11, WDR12, WDR13, WDR17, WDR18, WDR24, WDR25, WDR26, WDR27, WDR3, WDR31, WDR36, WDR37, WDR38, WDR41, WDR43, WDR44, WDR45, WDR45B, WDR46, WDR47, WDR48, WDR53, WDR54, WDR55,
WDR6, WDR62, WDR64, WDR7, WDR70, WDR73, WDR74, WDR75, WDR76, WDR77, WDR81, WDR82, WDR83, WDR83OS, WDR87, WDR89, WDR90, WDR91, WDR93, WDTC1, WEE1, WFDC1, WFDC3, WFIKKN1, WHAMM,
WHR1, WHRN, WIF1, WIPF1, WIPF2, WIPF3, WIPI1, WIPI2, WIZ, WNK1, WNK4, WNT1, WNT10A, WNT10B, WNT11, WNT16, WNT2, WNT2B, WNT3, WNT5A, WNT5B, WNT6, WNT7A, WNT7B, WNT9A,
WNT9B, WRAP53, WRAP73, WRN, WRNIP1, WSB1, WSB2, WSCD1, WSCD2, WT1, WTAP, WTIP, WWC1, WWC2, WWC3, WWOX, WWP1, WWP2, WWTR1, XAB2, XDH, XG, XIAP, XIRP1, XIRP2,
XK, XKR4, XKR5, XKR6, XKR7, XKR8, XKR9, XPA, XPC, XPNPEP1, XPNPEP2, XPNPEP3, XPO1, XPO4, XPO5, XPO6, XPO7, XPOT, XRCC2, XRCC4, XRCC5, XRCC6, XRN1, XRN2, XRRA1,
XTBD1, XXYLT1, XYLB, XYLT1, XYLT2, YAF2, YAP1, YARS1, YBEY, YBX1, YBX3, YDJC, YEATS4, YES1, YIF1A, YIF1B, YIPF1, YIPF2, YIPF3, YIPF4, YIPF5, YIPF6, YJU2, YJU2B, YKT6,
YLPM1, YME1L1, YOD1, YPEL1, YPEL2, YPEL4, YPEL5, YRDC, YTHDC1, YTHDC2, YTHDF1, YTHDF2, YTHDF3, YWHAB, YWHAE, YWHAG, YWHAH, YWHAQ, YWHAZ, YY1, YY1AP1, ZACN, ZAR1L, ZBBX, ZBED1,
ZBED11, ZBED5, ZBED6, ZBED8, ZBED8L, ZBP1, ZBTB1, ZBTB11, ZBTB12, ZBTB14, ZBTB16, ZBTB17, ZBTB18, ZBTB2, ZBTB20, ZBTB21, ZBTB22, ZBTB24, ZBTB25, ZBTB26, ZBTB3, ZBTB33, ZBTB34, ZBTB35, ZBTB37,
ZBTB38, ZBTB39, ZBTB4, ZBTB40, ZBTB41, ZBTB42, ZBTB44, ZBTB45, ZBTB46, ZBTB47, ZBTB49, ZBTB5, ZBTB6, ZBTB7A, ZBTB7C, ZBTB9, ZC2HC1A, ZC2HC1C, ZC3H10, ZC3H11A, ZC3H12A, ZC3H12C, ZC3H13, ZC3H15, ZC3H18,
ZC3H3, ZC3H4, ZC3H6, ZC3H7A, ZC3H7B, ZC3H8, ZC3HAV1, ZC3HAV1L, ZC3HC1, ZC4H2, ZCCHC12, ZCCHC14, ZCCHC17, ZCCHC18, ZCCHC2, ZCCHC24, ZCCHC4, ZCCHC7, ZCCHC8, ZCCHC9, ZCRB1, ZCWPW1, ZCWPW2, ZDHHC1, ZDHHC13,
ZDHHC14, ZDHHC15, ZDHHC16, ZDHHC17, ZDHHC18, ZDHHC2, ZDHHC20, ZDHHC21, ZDHHC22, ZDHHC23, ZDHHC24, ZDHHC3, ZDHHC4, ZDHHC5, ZDHHC6, ZDHHC7, ZEB1, ZEB2, ZER1, ZFAND1, ZFAND2A, ZFAND2B, ZFAND3, ZFAND4, ZFAND5,
ZFAND6, ZFAT, ZFC3H1, ZFHX2, ZFHX3, ZFHX4, ZFP1, ZFP14, ZFP2, ZFP30, ZFP36, ZFP36L1, ZFP36L2, ZFP37, ZFP41, ZFP42, ZFP57, ZFP62, ZFP64, ZFP69, ZFP69B, ZFP82, ZFP90, ZFPL1, ZFPM1,
ZFPM2, ZFR, ZFR2, ZFTA, ZFTRAF1, ZFX, ZFYVE1, ZFYVE19, ZFYVE21, ZFYVE26, ZFYVE27, ZFYVE28, ZFYVE9, ZG16B, ZGPAT, ZGRF1, ZHX1, ZHX1-C8orf76, ZHX2, ZHX3, ZIC1, ZIC2, ZIC4, ZIC5, ZKSCAN1,
ZKSCAN2, ZKSCAN3, ZKSCAN4, ZKSCAN5, ZKSCAN7, ZKSCAN8, ZMAT1, ZMAT2, ZMAT3, ZMAT4, ZMAT5, ZMIZ1, ZMIZ2, ZMPSTE24, ZMYM3, ZMYM4, ZMYM5, ZMYM6, ZMYND11, ZMYND19, ZMYND8, ZNF10, ZNF100, ZNF101, ZNF106,
ZNF107, ZNF112, ZNF114, ZNF121, ZNF133, ZNF134, ZNF136, ZNF138, ZNF14, ZNF140, ZNF141, ZNF143, ZNF148, ZNF155, ZNF16, ZNF160, ZNF165, ZNF169, ZNF17, ZNF174, ZNF175, ZNF177, ZNF18, ZNF180, ZNF181,
ZNF182, ZNF184, ZNF185, ZNF19, ZNF197, ZNF2, ZNF20, ZNF200, ZNF202, ZNF205, ZNF207, ZNF211, ZNF212, ZNF213, ZNF214, ZNF215, ZNF217, ZNF219, ZNF221, ZNF223, ZNF224, ZNF225, ZNF227, ZNF23, ZNF230,
ZNF232, ZNF233, ZNF235, ZNF236, ZNF239, ZNF24, ZNF248, ZNF25, ZNF250, ZNF251, ZNF254, ZNF256, ZNF26, ZNF263, ZNF264, ZNF266, ZNF267, ZNF268, ZNF273, ZNF274, ZNF275, ZNF276, ZNF277, ZNF28, ZNF280A,
ZNF280B, ZNF280C, ZNF280D, ZNF281, ZNF282, ZNF283, ZNF284, ZNF285, ZNF286A, ZNF292, ZNF3, ZNF30, ZNF300, ZNF302, ZNF304, ZNF316, ZNF317, ZNF318, ZNF32, ZNF320, ZNF322, ZNF324, ZNF326, ZNF329, ZNF331,
ZNF333, ZNF335, ZNF337, ZNF33B, ZNF34, ZNF341, ZNF343, ZNF346, ZNF35, ZNF350, ZNF354A, ZNF354B, ZNF354C, ZNF358, ZNF362, ZNF365, ZNF366, ZNF367, ZNF37A, ZNF382, ZNF383, ZNF384, ZNF385A, ZNF385D, ZNF391,
ZNF394, ZNF395, ZNF396, ZNF397, ZNF398, ZNF407, ZNF408, ZNF41, ZNF410, ZNF414, ZNF415, ZNF416, ZNF417, ZNF420, ZNF423, ZNF425, ZNF426, ZNF43, ZNF430, ZNF432, ZNF433, ZNF436, ZNF438, ZNF439, ZNF440,
ZNF441, ZNF442, ZNF443, ZNF444, ZNF446, ZNF449, ZNF45, ZNF451, ZNF460, ZNF461, ZNF467, ZNF468, ZNF470, ZNF471, ZNF473, ZNF474, ZNF48, ZNF480, ZNF483, ZNF484, ZNF485, ZNF486, ZNF487, ZNF488, ZNF490,
ZNF491, ZNF492, ZNF496, ZNF497, ZNF500, ZNF502, ZNF503, ZNF507, ZNF510, ZNF511, ZNF511-PRAP1, ZNF512, ZNF512B, ZNF513, ZNF514, ZNF516, ZNF517, ZNF518A, ZNF518B, ZNF519, ZNF521, ZNF524, ZNF527, ZNF528, ZNF529,
ZNF530, ZNF532, ZNF536, ZNF540, ZNF541, ZNF543, ZNF544, ZNF546, ZNF547, ZNF548, ZNF549, ZNF550, ZNF551, ZNF552, ZNF554, ZNF555, ZNF557, ZNF558, ZNF559, ZNF561, ZNF562, ZNF564, ZNF567, ZNF568, ZNF569,
ZNF57, ZNF570, ZNF571, ZNF572, ZNF573, ZNF575, ZNF576, ZNF577, ZNF579, ZNF580, ZNF581, ZNF582, ZNF583, ZNF584, ZNF585A, ZNF585B, ZNF586, ZNF587B, ZNF589, ZNF592, ZNF593, ZNF594, ZNF596, ZNF598, ZNF600,
ZNF605, ZNF606, ZNF607, ZNF608, ZNF609, ZNF610, ZNF611, ZNF614, ZNF616, ZNF618, ZNF619, ZNF621, ZNF623, ZNF625, ZNF627, ZNF628, ZNF629, ZNF638, ZNF639, ZNF641, ZNF644, ZNF646, ZNF652, ZNF653, ZNF654,
ZNF655, ZNF66, ZNF664, ZNF668, ZNF669, ZNF670, ZNF670-ZNF695, ZNF671, ZNF672, ZNF674, ZNF678, ZNF680, ZNF681, ZNF682, ZNF683, ZNF684, ZNF687, ZNF688, ZNF689, ZNF692, ZNF695, ZNF696, ZNF697, ZNF699, ZNF7,
ZNF70, ZNF701, ZNF703, ZNF704, ZNF705A, ZNF706, ZNF707, ZNF709, ZNF71, ZNF710, ZNF711, ZNF713, ZNF714, ZNF718, ZNF721, ZNF726, ZNF732, ZNF740, ZNF746, ZNF749, ZNF75A, ZNF75D, ZNF76, ZNF764, ZNF765,
ZNF766, ZNF768, ZNF77, ZNF770, ZNF771, ZNF773, ZNF774, ZNF775, ZNF776, ZNF778, ZNF780B, ZNF782, ZNF783, ZNF785, ZNF786, ZNF787, ZNF789, ZNF79, ZNF790, ZNF791, ZNF792, ZNF793, ZNF799, ZNF8, ZNF800,
ZNF804A, ZNF805, ZNF808, ZNF81, ZNF821, ZNF823, ZNF827, ZNF829, ZNF83, ZNF830, ZNF835, ZNF839, ZNF84, ZNF843, ZNF846, ZNF852, ZNF860, ZNF862, ZNF865, ZNF875, ZNF878, ZNF879, ZNF891, ZNF91, ZNFX1,
ZNG1B, ZNHIT1, ZNHIT2, ZNHIT3, ZNHIT6, ZNRD2, ZNRF1, ZNRF2, ZNRF3, ZP3, ZPLD1, ZRANB2, ZRANB3, ZSCAN1, ZSCAN12, ZSCAN16, ZSCAN18, ZSCAN2, ZSCAN20, ZSCAN21, ZSCAN23, ZSCAN25, ZSCAN26, ZSCAN29, ZSCAN30,
ZSCAN31, ZSCAN32, ZSCAN9, ZSWIM1, ZSWIM2, ZSWIM3, ZSWIM4, ZSWIM5, ZSWIM6, ZSWIM7, ZSWIM9, ZUP1, ZW10, ZWILCH, ZWINT, ZXDB, ZXDC, ZYG11A, ZYG11B, ZYX, ZZEF1, ZZZ3
